# atrial ventricular junction remodeling

Organism: Danio rerio
Source: ZFIN single-gene phenotypes, by affected structure or process
Aspect: biological process

The reorganization or renovation of heart tissue that contributes to the maturation of the connection between an atrium and a ventricle.

Genes whose perturbation gives this phenotype (3):
- pdlim7 (PDZ and LIM domain 7): (disrupted) WT + MO4-pdlim7 ZDB-PUB-091120-30; (disrupted) WT + MO3-pdlim7 ZDB-PUB-091120-30
- plekha7a (pleckstrin homology domain containing A7a): (disrupted) twu34Tg + MO1-plekha7a ZDB-PUB-110609-40
- tbx5a (T-box transcription factor 5a): (disrupted) tbx5a<m21/m21> ZDB-PUB-091120-30; (disrupted) tbx5a<m21/+> ZDB-PUB-091120-30

Identifier: GO:0003294
Synonyms: atrial ventricular junction remodelling; atrioventricular junction remodeling
Parent terms: is a tissue remodeling; part of heart morphogenesis
